GO term: molecular sequestering activity
Species: Sus scrofa
Database: Gene Ontology annotations
Description: Binding to a specific molecule to prevent it from interacting with other partners or to inhibit its localization to the area of the cell or complex where it is active.
Identifier: GO:0140313
Parent terms: is a molecular_function
Child terms with annotated genes: protein sequestering activity (48); receptor decoy activity (4); metal ion sequestering activity (5); RNA sequestering activity (1)
Aspect: molecular function
Evidence codes: IBA biological aspect of ancestor; IEA electronic annotation

Genes annotated directly (2):
- LOC100620274 (U5 small nuclear ribonucleoprotein TSSC4): enables, IBA; IEA
- WDR44 (WD repeat domain 44): enables, IBA; IEA

Genes annotated directly: enables, IEA (11):
CD69, EPN1, ERFE, GOPC, NFKBIA, PRDX4, SQSTM1, TRIM15, TTR, USP9X, XAF1

Further genes annotated to more specific terms (56):
ACKR2, ACKR5, ADARB2, BRAP, CASQ1, CASQ2, CASTOR1, CD59, CDKN1A, CER1, CLU, CTLA4, CTNND1, DDX56, DZIP1, FRMD1, FRMD6, GREM1, HSPA5, IMPACT, INHA, INHBA, INSIG1, INSIG2, KIFBP,
LAPTM5, LCN2, LRRC15, MDFI, MGRN1, NAGLU, NBL1, NCK1, NFKBIE, NPR3, PDCD5, PLIN1, SAG, SEC14L1, SESN2, SLC39A4, SMAD6, SMO, SNCA, SRI, SUFU, TARBP2, TMC8, TMSB15C, TMSB4X,
UPF3A, VOPP1, YWHAZ, Z4YP56, ZDHHC18, ZNFX1
